Organism: Candida albicans SC5314
Source: Gene Ontology annotations
Aspect: molecular function
Evidence codes: IBA biological aspect of ancestor; IEA electronic annotation

Genes annotated directly (1):
- CAALFM_C201860CA: enables, IEA; IBA

GO term: acireductone synthase activity
Catalysis of the reactions:5-methylsulfanyl-2,3-dioxopentyl phosphate + H2O = 1,2-dihydroxy-5-(methylsulfanyl)pent-1-en-3-one + phosphate.
Identifier: GO:0043874
Parent terms: is a phosphatase activity
